Organism: Homo sapiens
Source: DisGeNET, curated associations
Class: Disease or Syndrome

Associated genes (21):
- ELANE (elastase, neutrophil expressed): score 0.50; CTD; 1 papers
- JAGN1 (jagunal vesicle mediated transporter 1): score 0.41; CTD; 2 papers
- CSF3 (colony stimulating factor 3): score 0.40; CTD; 13 papers
- GATA1 (GATA binding protein 1): score 0.40; GENOMICS_ENGLAND; 1 papers
- ABCB1 (ATP binding cassette subfamily B member 1): score 0.40; CTD; 2 papers
- SMARCD2 (SWI/SNF related BAF chromatin remodeling complex subunit D2): score 0.40; CTD; 1 papers
- TCN2 (transcobalamin 2): score 0.40; GENOMICS_ENGLAND; 3 papers
- AP3D1 (adaptor related protein complex 3 subunit delta 1): score 0.40; GENOMICS_ENGLAND; 1 papers
- HTRA2 (HtrA serine peptidase 2): score 0.40; GENOMICS_ENGLAND; 1 papers
- UGT1A1 (UDP glucuronosyltransferase family 1 member A1): score 0.40; CTD; 1 papers
- CSF2 (colony stimulating factor 2): score 0.37; CTD; 2 papers
- DPYD (dihydropyrimidine dehydrogenase): score 0.37; CTD; 1 papers
- TPMT (thiopurine S-methyltransferase): score 0.35; CTD; 1 papers
- MTHFR (methylenetetrahydrofolate reductase): score 0.34; CTD; 1 papers
- IFNA2 (interferon alpha 2): score 0.31; CTD; 1 papers
- FCGR2B (Fc gamma receptor IIb): score 0.30; CTD; 1 papers
- HOXD13 (homeobox D13): score 0.30; CTD; 1 papers
- IL1B (interleukin 1 beta): score 0.30; CTD; 1 papers
- NUP98 (nucleoporin 98 and 96 precursor): score 0.30; CTD; 1 papers
- RPS14 (ribosomal protein S14): score 0.30; CTD; 1 papers
- TNFRSF10A (TNF receptor superfamily member 10a): score 0.30; CTD; 1 papers

Disease: Neutropenia
UMLS: C0027947
